Set: Cercopithecine alphaherpesvirus 2 nuclear egress lamina protein (gene: UL31)
Species: Homo sapiens
Database: Enrichr library Virus-Host PPI P-HIPSTer 2020
Set type: human proteins that interact, or are predicted to interact, with a virus or viral protein
Resource: http://phipster.org/

Genes (14):
- CD8A (CD8 subunit alpha)
- CDK2 (cyclin dependent kinase 2)
- CSNK2A1 (casein kinase 2 alpha 1)
- GRB2 (growth factor receptor bound protein 2)
- SFN (stratifin)
- SRC (SRC proto-oncogene, non-receptor tyrosine kinase)
- STAT1 (signal transducer and activator of transcription 1)
- STAT3 (signal transducer and activator of transcription 3)
- YWHAB (tyrosine 3-monooxygenase/tryptophan 5-monooxygenase activation protein beta)
- YWHAE (tyrosine 3-monooxygenase/tryptophan 5-monooxygenase activation protein epsilon)
- YWHAG (tyrosine 3-monooxygenase/tryptophan 5-monooxygenase activation protein gamma)
- YWHAH (tyrosine 3-monooxygenase/tryptophan 5-monooxygenase activation protein eta)
- YWHAQ (tyrosine 3-monooxygenase/tryptophan 5-monooxygenase activation protein theta)
- YWHAZ (tyrosine 3-monooxygenase/tryptophan 5-monooxygenase activation protein zeta)
